Compounds and their targets, Probes & Drugs
Organism: Homo sapiens

PD229689: AMPC (biochemical pActivity 5.15)
PD231645: AMPC (biochemical pActivity 5.15)
PD182178: AMPC (biochemical pActivity 5.19); FAAH (biochemical pActivity 5.82)
Proscillaridin A: AMPC (biochemical pActivity 5.2)
Metrizamide: AMPC (biochemical pActivity 5.2)
PD228448: AMPC (biochemical pActivity 5.2)
PD230990: AMPC (biochemical pActivity 5.2)
PD227185: AMPC (biochemical pActivity 5.2); ALOX15 (biochemical pActivity 5.8)
K-Ras-IN-1: AMPC (biochemical pActivity 5.2); FFP (biochemical pActivity 4.3)
(R)-3-Hydroxybutanoic acid: AMPC (biochemical pActivity 5.2); HCAR2 (agonist)
XANTHENE: AMPC (biochemical pActivity 5.2); MAOA (cellular pActivity 4.61); MAOB (cellular pActivity 5.13)
WAY-304684: AMPC (biochemical pActivity 5.2); NS1 (biochemical pActivity 5.0)
DACARBAZINE: AMPC (biochemical pActivity 5.2); PAX8 (cellular pActivity 5.27)
Fluorocurarine chloride: AMPC (biochemical pActivity 5.2); TGR (biochemical pActivity 4.55)
PD194916: AMPC (biochemical pActivity 5.23)
PANTHENOL: AMPC (biochemical pActivity 5.25)
O-Acetyl-L-carnitine hydrochloride: AMPC (biochemical pActivity 5.25)
METHYLATROPINE NITRATE: AMPC (biochemical pActivity 5.25)
SUXIBUZONE: AMPC (biochemical pActivity 5.25)
D ribos: AMPC (biochemical pActivity 5.25)
CALYCANTHINE: AMPC (biochemical pActivity 5.25)
Methylisothiazolinone: AMPC (biochemical pActivity 5.25)
TIAMULIN FUMARATE: AMPC (biochemical pActivity 5.25)
WAY-645586: AMPC (biochemical pActivity 5.25)
WAY-309036: AMPC (biochemical pActivity 5.25)
WAY-118225: AMPC (biochemical pActivity 5.25)
WAY-297404: AMPC (biochemical pActivity 5.25)
WAY-310728: AMPC (biochemical pActivity 5.25)
Desalkylgidazepam: AMPC (biochemical pActivity 5.25)
PD227917: AMPC (biochemical pActivity 5.25)
PD230807: AMPC (biochemical pActivity 5.25)
WAY-334293: AMPC (biochemical pActivity 5.25); CYP51 (biochemical pActivity 7.4)
PD233943: AMPC (biochemical pActivity 5.25); HSD17B10 (biochemical pActivity 5.2); MAPK1 (biochemical pActivity 5.5)
PD229029: AMPC (biochemical pActivity 5.25); IMPA1 (biochemical pActivity 6.15); KDM4E (biochemical pActivity 4.45)
PD229288: AMPC (biochemical pActivity 5.25); KMT2A (biochemical pActivity 4.4); MEN1 (biochemical pActivity 4.4)
WAY-345534: AMPC (biochemical pActivity 5.25); KMT2A (biochemical pActivity 4.7); MEN1 (biochemical pActivity 4.7)
FOSFOMYCIN: AMPC (biochemical pActivity 5.25); MURA (inhibitor; covalent; biochemical pActivity 6.68; cellular pActivity 5.17; drug target)
METHYLMALONIC ACID: AMPC (biochemical pActivity 5.25); SUCNR1 (agonist)
SECURININE: AMPC (biochemical pActivity 5.25); TGR (biochemical pActivity 4.3)
WAY-331205: AMPC (biochemical pActivity 5.25); TP53 (biochemical pActivity 4.6)
